uridine kinase activity
Drosophila melanogaster, Gene Ontology annotations

Catalysis of the reaction: ATP + uridine = ADP + UMP.

Identifier: GO:0004849
Synonyms: uridine phosphokinase activity
Parent terms: is a nucleoside kinase activity
Aspect: molecular function
Evidence codes: IBA biological aspect of ancestor; IDA direct assay; IEA electronic annotation; ISS sequence or structural similarity

Genes annotated directly (3):
- dnk (deoxyribonucleoside kinase): enables, IDA PMID:34768989
- l(2)k01209 (lethal (2) k01209): enables, IEA; ISS; IBA
- Uck (Uridine-cytidine kinase): enables, IEA; ISS; IBA
